# RATHYRONINE

Organism: Homo sapiens
Source: Probes & Drugs

Targets (5):
- HSD17B10 (hydroxysteroid 17-beta dehydrogenase 10): biochemical pActivity 4.7
- THRB (thyroid hormone receptor beta): biochemical pActivity 9.59; cellular pActivity 9.99
- KMT2A (lysine methyltransferase 2A): biochemical pActivity 4.4
- MEN1 (menin 1): biochemical pActivity 4.4
- THRA (thyroid hormone receptor alpha): biochemical pActivity 9.62
